Organism: Homo sapiens
Source: Probes & Drugs

Targets (8):
- ALPG (alkaline phosphatase, germ cell): biochemical pActivity 4.22
- ALPL (alkaline phosphatase, biomineralization associated): biochemical pActivity 4.21
- FFP: biochemical pActivity 4.4
- HTT (huntingtin): biochemical pActivity 4.9
- IAP: biochemical pActivity 4.53
- MAPT (microtubule associated protein tau): biochemical pActivity 4.65
- RORC (RAR related orphan receptor C): biochemical pActivity 4.45
- SKA: biochemical pActivity 5.0

Compound: PD226824
